Organism: Homo sapiens
Source: Enrichr library GTEx Tissues V8 2023
Set type: genes expressed above or below average in a tissue or tissue sample
Resource: https://gtexportal.org/home/

Up-regulated or higher (100):
- SRPK3 (SRSF protein kinase 3)
- JPH1 (junctophilin 1)
- TNNT3 (troponin T3, fast skeletal type)
- PCNT (pericentrin)
- GMPR (guanosine monophosphate reductase)
- BIN1 (bridging integrator 1)
- ASB16 (ankyrin repeat and SOCS box containing 16)
- ANKRD23 (ankyrin repeat domain 23)
- CAP2 (cyclase associated actin cytoskeleton regulatory protein 2)
- PDE4DIP (phosphodiesterase 4D interacting protein)
- MYO18B (myosin XVIIIB)
- CHRND (cholinergic receptor nicotinic delta subunit)
- CORO6 (coronin 6)
- TRIM54 (tripartite motif containing 54)
- TNNI2 (troponin I2, fast skeletal type)
- MYH8 (myosin heavy chain 8)
- IP6K3 (inositol hexakisphosphate kinase 3)
- LMOD3 (leiomodin 3)
- PDLIM3 (PDZ and LIM domain 3)
- JSRP1 (junctional sarcoplasmic reticulum protein 1)
- LRRC30 (leucine rich repeat containing 30)
- CACNB1 (calcium voltage-gated channel auxiliary subunit beta 1)
- ART3 (ADP-ribosyltransferase 3 (inactive))
- HYAL4 (hyaluronidase 4)
- SMYD1 (SET and MYND domain containing 1)
- TCEA3 (transcription elongation factor A3)
- SLN (sarcolipin)
- MYOZ1 (myozenin 1)
- RRAD (RRAD, Ras related glycolysis inhibitor and calcium channel regulator)
- RAPSN (receptor associated protein of the synapse)
- CACNG1 (calcium voltage-gated channel auxiliary subunit gamma 1)
- ITIH6 (inter-alpha-trypsin inhibitor heavy chain family member 6)
- CLCN1 (chloride voltage-gated channel 1)
- TXLNB (taxilin beta)
- CLTCL1 (clathrin heavy chain like 1)
- CAV3 (caveolin 3)
- ADSL (adenylosuccinate lyase)
- TRIM72 (tripartite motif containing 72)
- PACSIN3 (protein kinase C and casein kinase substrate in neurons 3)
- STAC3 (SH3 and cysteine rich domain 3)
- BEST3 (bestrophin 3)
- MYPN (myopalladin)
- LINGO4 (leucine rich repeat and Ig domain containing 4)
- RYR1 (ryanodine receptor 1)
- KCNJ11 (potassium inwardly rectifying channel subfamily J member 11)
- MYBPC1 (myosin binding protein C1)
- FXR1 (FMR1 autosomal homolog 1)
- TEAD4 (TEA domain transcription factor 4)
- KLHL41 (kelch like family member 41)
- CHRNG (cholinergic receptor nicotinic gamma subunit)
- TMOD4 (tropomodulin 4)
- FAM184B (family with sequence similarity 184 member B)
- ART1 (ADP-ribosyltransferase 1)
- UBAC1 (UBA domain containing 1)
- YBX3 (Y-box binding protein 3)
- MAMSTR (MEF2 activating motif and SAP domain containing transcriptional regulator)
- FBP2 (fructose-bisphosphatase 2)
- CMYA5 (cardiomyopathy associated 5)
- PFKM (phosphofructokinase, muscle)
- CUTC (cutC copper transporter)
- SMTNL2 (smoothelin like 2)
- CACNG6 (calcium voltage-gated channel auxiliary subunit gamma 6)
- GAMT (guanidinoacetate N-methyltransferase)
- ANKRD9 (ankyrin repeat domain 9)
- PHKG1 (phosphorylase kinase catalytic subunit gamma 1)
- MUSK (muscle associated receptor tyrosine kinase)
- AMPD1 (adenosine monophosphate deaminase 1)
- USP13 (ubiquitin specific peptidase 13)
- ABLIM2 (actin binding LIM protein family member 2)
- MYLK2 (myosin light chain kinase 2)
- MYOG (myogenin)
- RPL3L (ribosomal protein L3 like)
- LRRC38 (leucine rich repeat containing 38)
- ASB10 (ankyrin repeat and SOCS box containing 10)
- EEF1A2 (eukaryotic translation elongation factor 1 alpha 2)
- SLC8A3 (solute carrier family 8 member A3)
- KLHL30 (kelch like family member 30)
- PTGES3L (prostaglandin E synthase 3 like)
- MACROD1 (mono-ADP ribosylhydrolase 1)
- OSBPL6 (oxysterol binding protein like 6)
- CAND2 (cullin associated and neddylation dissociated 2 (putative))
- USO1 (USO1 vesicle transport factor)
- CACNA1S (calcium voltage-gated channel subunit alpha1 S)
- KCNA7 (potassium voltage-gated channel subfamily A member 7)
- DDIT4L (DNA damage inducible transcript 4 like)
- AK1 (adenylate kinase 1)
- KLHL33 (kelch like family member 33)
- RBM24 (RNA binding motif protein 24)
- MAPK12 (mitogen-activated protein kinase 12)
- DNASE1L1 (deoxyribonuclease 1 like 1)
- ASB8 (ankyrin repeat and SOCS box containing 8)
- CHRNA10 (cholinergic receptor nicotinic alpha 10 subunit)
- NEB (nebulin)
- OPTN (optineurin)
- TNNC2 (troponin C2, fast skeletal type)
- RNF123 (ring finger protein 123)
- PLAC1 (placenta associated 1)
- PGM1 (phosphoglucomutase 1)
- CAPN3 (calpain 3)
- CHRNB1 (cholinergic receptor nicotinic beta 1 subunit)

Set: Muscle - Skeletal Male 70-79
